Organism: Homo sapiens
Source: Harmonizome dataset GeneRIF Biological Term Annotations
Set type: biological term
Association: gene-biological term associations from literature-supported statements describing functions of genes
Measurement: association by literature curation

Genes (109):
ACP1, ACTL7A, ACTRT1, ACTRT2, AKAP3, AKAP4, ANXA5, APEX1, AR, ATP2C1, ATP6V0A2, ATRN, AURKC, BRCA2, CA2, CAMP, CATSPER1, CCR5, CDC25B, CFTR, CNR2, CTCF, CYB5R2, CYP19A1, DAZL,
DNMT1, DNMT3A, DNMT3B, DYNLT4, EGFR, EPOR, EPPIN, ESR1, ESR2, FN1, FOLR1, FXYD5, GNAT3, GPX4, GSTA1, GSTM1, GUCY2D, H1-9P, H2AX, H2BC26, HIBADH, HMOX2, HSP90B1, HSPA2, HSPA5,
HSPD1, HVCN1, IL6ST, KCNA5, KCNE1, KCNK5, LEP, LEPR, LTF, MEST, MIF, MPO, MTNR1A, NGF, NME1, NME2, NME5, NOS2, NOS3, NOX5, NR3C2, NT5E, NTRK1, ODF1, OGG1,
OR1D2, PAEP, PARK7, PARP1, PDE1A, PGR, PHF7, PLA2G2D, PRL, PRLR, PRM1, PRM2, PRSS21, RAD23B, ROPN1, RXFP1, SEMG1, SEMG2, SFTPD, SPAG9, SPANXA1, SPANXC, SUMO1, TAS1R1, TAS1R3,
TNP1, TNP2, TRPV1, TSPAN7, TXNRD1, UBR7, VDAC2, VDAC3, ZP1

Set: spermatozoa
